GO term: neurotransmitter loading into synaptic vesicle
Species: Drosophila melanogaster
Database: Gene Ontology annotations
Description: The active transport of neurotransmitters into a synaptic vesicle. This import is fuelled by an electrochemical gradient across the vesicle membrane, established by the action of proton pumps.
Identifier: GO:0098700
Synonyms: neurotransmitter import into synaptic vesicle; neurotransmitter uptake into synaptic vesicle; synaptic vesicle neurotransmitter loading
Parent terms: is a neurotransmitter transport; is a establishment of localization in cell; part of synaptic vesicle cycle
Child terms with annotated genes: aminergic neurotransmitter loading into synaptic vesicle (5)
Aspect: biological process
Evidence codes: IBA biological aspect of ancestor; IC inferred by curator; IDA direct assay; IMP mutant phenotype

Genes annotated directly (4):
- MFS9 (Major Facilitator Superfamily Transporter 9): involved in, IDA (has input L-glutamate(1-)) PMID:38127757
- VGAT (Vesicular GABA Transporter): involved in, IBA
- VGlut (Vesicular glutamate transporter): involved in, IC PMID:16378756; IBA
- Vmat (Vesicular monoamine transporter): involved in, IDA PMID:15849736; IMP PMID:18989452

Further genes annotated to more specific terms (4):
- bw (brown)
- prt (portabella)
- st (scarlet)
- w (white)
